Gene set: TG(22:2(13Z,16Z)/24:0/22:5(7Z,10Z,13Z,16Z,19Z))
Species: Homo sapiens
Database: Harmonizome dataset HMDB Metabolites of Enzymes
Link: http://www.hmdb.ca/metabolites/HMDB54408
Set type: metabolite
Association: protein-metabolite associations by manual literature curation
Measurement: association by literature curation

Genes (34):
- APOA1 (apolipoprotein A1)
- APOA4 (apolipoprotein A4)
- APOA5 (apolipoprotein A5)
- APOB (apolipoprotein B)
- APOC3 (apolipoprotein C3)
- APOE (apolipoprotein E)
- CD36 (CD36 molecule (CD36 blood group))
- CEL (carboxyl ester lipase)
- CES1 (carboxylesterase 1)
- CETP (cholesteryl ester transfer protein)
- CPT1A (carnitine palmitoyltransferase 1A)
- CPT1B (carnitine palmitoyltransferase 1B)
- CPT2 (carnitine palmitoyltransferase 2)
- DGAT1 (diacylglycerol O-acyltransferase 1)
- DGAT2 (diacylglycerol O-acyltransferase 2)
- LIPA (lipase A, lysosomal acid type)
- LIPC (lipase C, hepatic type)
- LIPE (lipase E, hormone sensitive type)
- LIPF (lipase F, gastric type)
- LIPG (lipase G, endothelial type)
- LPL (lipoprotein lipase)
- MGLL (monoglyceride lipase)
- MOGAT1 (monoacylglycerol O-acyltransferase 1)
- MOGAT2 (monoacylglycerol O-acyltransferase 2)
- MOGAT3 (monoacylglycerol O-acyltransferase 3)
- MTTP (microsomal triglyceride transfer protein)
- P4HB (prolyl 4-hydroxylase subunit beta)
- PLB1 (phospholipase B1)
- PNLIP (pancreatic lipase)
- PNLIPRP1 (pancreatic lipase related protein 1)
- PNLIPRP2 (pancreatic lipase related protein 2 (gene/pseudogene))
- PNPLA3 (patatin like domain 3, 1-acylglycerol-3-phosphate O-acyltransferase)
- PNPLA4 (patatin like domain 4, phospholipase and triacylglycerol lipase)
- SLC27A1 (solute carrier family 27 member 1)
